Organism: Homo sapiens
Source: miEAA, GO Annotations indirect mature

microRNAs (37):
- hsa-miR-1238-3p
- hsa-miR-124-3p
- hsa-miR-129-1-3p
- hsa-miR-129-2-3p
- hsa-miR-129-5p
- hsa-miR-16-5p
- hsa-miR-2276-5p
- hsa-miR-24-3p
- hsa-miR-29c-3p
- hsa-miR-29c-5p
- hsa-miR-30a-3p
- hsa-miR-30d-3p
- hsa-miR-30e-3p
- hsa-miR-3124-3p
- hsa-miR-3183
- hsa-miR-3615
- hsa-miR-4328
- hsa-miR-4455
- hsa-miR-4469
- hsa-miR-4691-5p
- hsa-miR-4723-3p
- hsa-miR-518a-5p
- hsa-miR-527
- hsa-miR-548an
- hsa-miR-574-5p
- hsa-miR-642a-5p
- hsa-miR-670-3p
- hsa-miR-6749-3p
- hsa-miR-6769b-3p
- hsa-miR-6792-3p
- hsa-miR-6814-3p
- hsa-miR-6817-3p
- hsa-miR-6867-5p
- hsa-miR-6872-5p
- hsa-miR-6873-3p
- hsa-miR-6892-3p
- hsa-miR-7110-3p

microRNA set: negative regulation of testosterone biosynthetic process (GO:2000225)
